nuclear polyadenylation-dependent mRNA catabolic process
Canis lupus familiaris, Gene Ontology annotations

The chemical reactions and pathways occurring in the nucleus and resulting in the breakdown of a messenger RNA (mRNA) molecule, initiated by the enzymatic addition of a sequence of adenylyl residues (polyadenylation) at the 3' end the target mRNA.

Identifier: GO:0071042
Parent terms: is a polyadenylation-dependent mRNA catabolic process
Aspect: biological process
Evidence codes: IEA electronic annotation

Genes annotated directly (1):
- PNPT1 (polyribonucleotide nucleotidyltransferase 1): involved in, IEA
